Gene set: ZNF677 human tf ARCHS4 coexpression
Species: Homo sapiens
Database: Enrichr library ARCHS4 TFs Coexp
Set type: genes whose expression correlates most with the named gene across public RNA-seq samples
Resource: http://amp.pharm.mssm.edu/archs4

Genes (299):
ATAT1, TMC7, CTD-2521M24.4, POU5F2, MCF2L2, FZD3, DUSP28, ZNF660, MPLKIP, CFAP92, WSB1, RP11-15G8.1, SLC52A1, ZNF90P3, SLC30A2, ASB18, NDUFV3, LDHAL6CP, TFAMP1, ZNF527, CFAP97D1, RP11-153M7.3, FAM229B, ZNF568, ZNF347,
CTC-281F24.3, AL365202.1, PKD1L2, YWHAQP5, IZUMO2, ATG10, RIC3, ZNF506, AMD1P4, KIR3DX1, CA5A, CLCN2, RP11-111M22.2, ASB3, RP11-2I17.1, SVOP, STRC, BNIP3P37, RUFY2, PRR3, PCDHB1, RP11-74M13.4, STPG1, ACTR3C, TMSB15A,
TOGARAM2, MORN3, PGBD4, PEX3, GTF2IP1, PDCD6IPP2, ZNF814, GYG2P1, CCNB3P1, POLR3K, DZANK1, SCHIP1, KATNBL1, RP11-77H9.1, BCL2L14, JAKMIP2, CLLU1, ASPA, NREP, ZNF470, RP11-266I3.1, ZNF738, NUGGC, C17orf75, CCDC81,
MRPS17P1, ABCB9, ZKSCAN7, ZNF292, AC073065.3, MGC2752, ZNF788P, KB-1980E6.2, AC016712.1, TEX11, TMEM212, EPB41L4A, ZNF268, ZNF766, LRTOMT, CRMP1, ZNF891, ZNF100, RIMKLB, CXADR, EIF5AL1, AP006285.2, GSG1, TMEM192, ZNF714,
RP11-592N21.1, ANGEL2, TMEM169, ACTG1P9, SLC1A6, SOX4, ZNF708, ZNF286B, ATP6AP1L, CYB5R5, ZNF320, PACRGL, IRGQ, MATK, SFXN2, CTB-159G17.4, TRIM72, GTF2IP7, KCTD19, ZNF321P, PAAF1, SH2D6, ZNF667, FAM221A, RPAIN,
EFCAB11, ZNF431, C5AR2, GTF2IRD2, SENP7, LYPD5, SSBP2, PRKRIP1, RPS6KA5, GSTA4, FBXL20, ZNF793, ZNF333, RP11-483K5.2, SPATA6L, RP11-270M14.1, SRGAP3, MPPED2, C12orf60, TSLIG3C, RP11-483G21.3, AP006285.1, LYRM4, RP11-307A17.2, SDHAF4,
NME6, MARK1, ZNF273, FLJ42102, ZBTB8A, POLN, ZNF419, DOCK8-AS1, DCX, THAP6, MAST1, MRPS33, ZNF675, SPINK9, AC012454.4, ZNF26, KIF6, MAP2, EPM2AIP1, COX18, NEK8, ZNF850, CCDC27, KCNG4, FXYD6,
FOXL2NB, MAP3K13, RNFT2, EFCAB6, PDZD7, ABHD18, CD200, CYP46A1, RP11-749H20.3, DAAM1, RP5-1000K24.2, TSPAN10, ZNF8, IFT22, ZNF665, SNTG1, ZBTB25, ZNF774, GPR82, NPFFR1, LRRC49, RPL38, KMT2E, TUBA1A, GALR1,
AC110926.4, RP11-586D19.1, HCAR1, BNIP3P28, AP4S1, KCNAB3, PLAC8, CFAP74, CTD-2554C21.2, FNBP1L, RP11-339B9.1, TRIM73, BBIP1, DYNC2LI1, ARL3, SLC25A45, RP11-597G23.1, ZNF844, RP11-58E21.1, RAB2B, DRAXIN, RP11-209M4.1, ZNF626, GEMIN6, STMN1,
TPTE2P2, METTL2B, RPL12P38, C4orf36, DISP2, ZNF426, TMEM213, HINFP, SLC9A4, ZNF674, SLC36A2, ZNF90, PCDHA9, USHBP1, C2orf81, SRP14, CATSPERG, P2RX5-TAX1BP3, OTUD6A, METTL2A, TMCC1, PCDHA10, TMEM105, PDHB, SLC35E3,
ZNF605, ZNF713, MLLT11, ZC3H8, FER1L5, ZBTB8B, ZNF561, TMSB15B, LRRC34, OR7D2, TMEM116, ZNF382, ZNF829, HSPD1P6, RP11-484L7.2, ZNHIT3, RP11-365F18.3, ZNF791, ZFP82, ABRAXAS1, IFT46, RP11-229P13.2, DNAAF10, NUBPL, LINC02210,
HYPK, HERC2P4, CTC-539A10.7, ZNF99, C2orf92, PDE4C, ATP1A4, ZNF283, PRSS40A, ZNF397, KCNN1, ZNF716, H3-3B, ORC4, ARHGAP42P4, MPV17L, XPNPEP3, TMEM68, ADAMTSL3, ZDHHC15, SDCCAG8, FAAP24, SERF1A, AMN1
